Cell type: Endodermal cell, Endoderm
Species: Mus musculus
Database: CellMarker 2.0
Cell Ontology: CL:0000223
Papers: Metabolic regulation of pluripotency and germ cell fate through α-ketoglutarate. The EMBO journal 2019 (PMID 30257965) | Single-cell patterning and axis characterization in the murine and human definitive endoderm. Cell research 2020 (PMID 33106598) | Single-cell analysis of cardiogenesis reveals basis for organ-level developmental defects. Nature 2019 (PMID 31341279) | Building and Regenerating the Lung Cell by Cell. Physiological reviews 2019 (PMID 30427276)
Tissue: Endoderm
Condition: normal

Marker genes (6):
- Cxcr4 (C-X-C motif chemokine receptor 4): experiment (PMID 33106598)
- Epcam (epithelial cell adhesion molecule): experiment (PMID 31341279, 33106598)
- Foxa1 (forkhead box A1): experiment (PMID 33106598)
- Foxa2 (forkhead box A2): review (PMID 30427276)
- Gata6 (GATA binding protein 6): experiment (PMID 30257965)
- Sox17 (SRY (sex determining region Y)-box 17): review (PMID 30427276)
